# BORTEZOMIB

Organism: Homo sapiens
Source: Probes & Drugs

Targets (79):
- CA7 (carbonic anhydrase 7): biochemical pActivity 5.16
- LONP1 (lon peptidase 1, mitochondrial): inhibitor; covalent; biochemical pActivity 6.74
- PRE3: inhibitor; covalent
- PSMD12 (proteasome 26S subunit, non-ATPase 12): inhibitor; biochemical pActivity 8.15; drug target
- CA9 (carbonic anhydrase 9): biochemical pActivity 5.47
- CA5B (carbonic anhydrase 5B): biochemical pActivity 5.17
- PSMB8 (proteasome 20S subunit beta 8): inhibitor; biochemical pActivity 8.15; drug target
- CA3 (carbonic anhydrase 3): biochemical pActivity 5.34
- PSMA6 (proteasome 20S subunit alpha 6): inhibitor; biochemical pActivity 8.15; drug target
- CA2 (carbonic anhydrase 2): biochemical pActivity 5.94
- SEM1 (SEM1 26S proteasome subunit): inhibitor; biochemical pActivity 8.15; drug target
- LON_2: inhibitor; covalent
- PSMB2 (proteasome 20S subunit beta 2): biochemical pActivity 5.87; cellular pActivity 6.36
- ELANE (elastase, neutrophil expressed): biochemical pActivity 5.64
- PF3D7_1011400: biochemical pActivity 7.51
- PSMD6 (proteasome 26S subunit, non-ATPase 6): inhibitor; biochemical pActivity 8.15; drug target
- PSMA3 (proteasome 20S subunit alpha 3): inhibitor; biochemical pActivity 8.15; drug target
- PSMB4 (proteasome 20S subunit beta 4): inhibitor; biochemical pActivity 8.15; drug target
- PSMD7 (proteasome 26S subunit, non-ATPase 7): inhibitor; biochemical pActivity 8.15; drug target
- PSMB5 (proteasome 20S subunit beta 5): inhibitor; covalent; biochemical pActivity 7.7; cellular pActivity 8.38
- PSMB10 (proteasome 20S subunit beta 10): inhibitor; biochemical pActivity 8.15; drug target
- CTRB1 (chymotrypsinogen B1): biochemical pActivity 6.5
- PSMA4 (proteasome 20S subunit alpha 4): inhibitor; biochemical pActivity 8.15; drug target
- PSMD14 (proteasome 26S subunit, non-ATPase 14): inhibitor; biochemical pActivity 8.15; drug target
- PSMA8 (proteasome 20S subunit alpha 8): inhibitor; biochemical pActivity 8.15; drug target
- PSMD2 (proteasome 26S subunit ubiquitin receptor, non-ATPase 2): inhibitor; biochemical pActivity 8.15; drug target
- HDAC3 (histone deacetylase 3): cellular pActivity 5.93
- CA4 (carbonic anhydrase 4): biochemical pActivity 5.19
- MTCA1: biochemical pActivity 5.14
- PSMB6 (proteasome 20S subunit beta 6): inhibitor; biochemical pActivity 8.15; drug target
- PSMA5 (proteasome 20S subunit alpha 5): inhibitor; biochemical pActivity 8.15; drug target
- PSMC3 (proteasome 26S subunit, ATPase 3): inhibitor; biochemical pActivity 8.15; drug target
- PSMA1 (proteasome 20S subunit alpha 1): inhibitor; biochemical pActivity 8.15; drug target
- HDAC8 (histone deacetylase 8): cellular pActivity 7.14
- CA6 (carbonic anhydrase 6): biochemical pActivity 5.36
- HDAC1 (histone deacetylase 1): cellular pActivity 6.21
- HDAC2 (histone deacetylase 2): cellular pActivity 6.1
- CA1 (carbonic anhydrase 1): biochemical pActivity 5.89
- LDCL_360022800: inhibitor; covalent
- CGC20_24015/CGC21_10040/LDBPK_120030/LDHU3_12.0050: inhibitor; covalent
- PSMC4 (proteasome 26S subunit, ATPase 4): inhibitor; biochemical pActivity 8.15; drug target
- PRE2: inhibitor; covalent
- PSMD8 (proteasome 26S subunit, non-ATPase 8): inhibitor; biochemical pActivity 8.15; drug target
- CLPP (caseinolytic mitochondrial matrix peptidase proteolytic subunit): covalent; biochemical pActivity 4.96
- LONA1: inhibitor; covalent
- CTSA (cathepsin A): biochemical pActivity 5.04
- PRSS1 (serine protease 1): inhibitor
- CTSG (cathepsin G): biochemical pActivity 6.2
- PSMB3 (proteasome 20S subunit beta 3): inhibitor; biochemical pActivity 8.15; drug target
- PSMD11 (proteasome 26S subunit, non-ATPase 11): inhibitor; biochemical pActivity 8.15; drug target
- CA15: biochemical pActivity 5.57
- PSMD1 (proteasome 26S subunit, non-ATPase 1): inhibitor; biochemical pActivity 8.15; drug target
- HDAC6 (histone deacetylase 6): cellular pActivity 4.16
- PSMD3 (proteasome 26S subunit, non-ATPase 3): inhibitor; biochemical pActivity 8.15; drug target
- CA5A (carbonic anhydrase 5A): biochemical pActivity 5.16
- CA14 (carbonic anhydrase 14): biochemical pActivity 5.48
- PSMA7 (proteasome 20S subunit alpha 7): inhibitor; biochemical pActivity 8.15; drug target
- ADRM1 (ADRM1 26S proteasome ubiquitin receptor): inhibitor; biochemical pActivity 8.15; drug target
- PSMD4 (proteasome 26S subunit ubiquitin receptor, non-ATPase 4): inhibitor; biochemical pActivity 8.15; drug target
- NFKB1 (nuclear factor kappa B subunit 1): cellular pActivity 7.54
- PSMD13 (proteasome 26S subunit, non-ATPase 13): inhibitor; biochemical pActivity 8.15; drug target
- F2 (coagulation factor II, thrombin): biochemical pActivity 4.89
- PSMB9 (proteasome 20S subunit beta 9): inhibitor; biochemical pActivity 8.15; drug target
- NFKB2 (nuclear factor kappa B subunit 2): cellular pActivity 7.54
- PSMB7 (proteasome 20S subunit beta 7): inhibitor; biochemical pActivity 8.15; drug target
- CA12 (carbonic anhydrase 12): biochemical pActivity 5.23
- PSMC5 (proteasome 26S subunit, ATPase 5): inhibitor; biochemical pActivity 8.15; drug target
- CMA1 (chymase 1): biochemical pActivity 5.92
- PUP1: inhibitor; covalent
- PSMC6 (proteasome 26S subunit, ATPase 6): inhibitor; biochemical pActivity 8.15; drug target
- CA13 (carbonic anhydrase 13): biochemical pActivity 5.07
- PSMC2 (proteasome 26S subunit, ATPase 2): inhibitor; biochemical pActivity 8.15; drug target
- PSMB11 (proteasome subunit beta 11): inhibitor; biochemical pActivity 8.15; drug target
- PSMC1 (proteasome 26S subunit, ATPase 1): inhibitor; biochemical pActivity 8.15; drug target
- LDCL_350043900: inhibitor; covalent
- NLRP3 (NLR family pyrin domain containing 3): cellular pActivity 7.39
- RELA (RELA proto-oncogene, NF-kB subunit): cellular pActivity 7.54
- PSMB1 (proteasome 20S subunit beta 1): inhibitor; biochemical pActivity 7.03; cellular pActivity 7.3
- PSMA2 (proteasome 20S subunit alpha 2): inhibitor; biochemical pActivity 8.15; drug target
